# cellular response to glyoxal

Organism: Caenorhabditis elegans
Source: Gene Ontology annotations
Aspect: biological process
Evidence codes: IDA direct assay; IEA electronic annotation

Any process that results in a change in state or activity of a cell (in terms of movement, secretion, enzyme production, gene expression, etc.) as a result of a glyoxal stimulus.

Genes annotated directly (2):
- djr-1.2 (Glutathione-independent glyoxalase DJR-1.2): involved in, IDA PMID:22523093; IEA
- djr-1.1 (Glutathione-independent glyoxalase DJR-1.1): involved in, IDA PMID:22523093; IEA

Identifier: GO:0036471
Parent terms: is a cellular response to aldehyde
